microRNA set: Tspan18
Species: Mus musculus
Database: miEAA, miRTarBase mature

microRNAs (11):
mmu-miR-3066-5p, mmu-miR-342-5p, mmu-miR-361-5p, mmu-miR-380-5p, mmu-miR-466d-5p, mmu-miR-466i-5p, mmu-miR-466k, mmu-miR-466l-5p, mmu-miR-5101, mmu-miR-582-3p, mmu-miR-759
